# resistance to chemicals: increased (fludioxonil)

Organism: Saccharomyces cerevisiae S288C
Source: Saccharomyces Genome Database phenotype annotations

Genes whose perturbation gives this phenotype (5):
- BEM2 (GTPase-activating protein BEM2): null, classical genetics, increased resistance to fludioxonil in a strain engineered to express the group III hybrid histidine PMID:35887509; reduction of function, classical genetics, increased resistance to fludioxonil in a strain engineered to express the group III hybrid histidine PMID:35887509; null, systematic mutation set, increased resistance to fludioxonil in the null mutant engineered to express the group III hybrid hi PMID:39218413
- BSP1 (Bsp1p): null, classical genetics, increased resistance to fludioxonil in the null mutant engineered to express the group III hybrid hi PMID:39218413; null, systematic mutation set, increased resistance to fludioxonil in the null mutant engineered to express the group III hybrid hi PMID:39218413
- ENV11 (Env11p): null, classical genetics, partial resistance to fludioxonil in a strain engineered to express the group III hybrid histidine k PMID:35887509
- PET494 (Pet494p): null, classical genetics, increased resistance to fludioxonil in the null mutant engineered to express the group III hybrid hi PMID:39218413; null, systematic mutation set, increased resistance to fludioxonil in the null mutant engineered to express the group III hybrid hi PMID:39218413
- SSD1 (mRNA-binding translational repressor SSD1): null, classical genetics, increased resistance to fludioxonil in the null mutant engineered to express the group III hybrid hi PMID:39218413; null, systematic mutation set, increased resistance to fludioxonil in the null mutant engineered to express the group III hybrid hi PMID:39218413

Parent terms: is a resistance to chemicals: increased
